Gene set: Human rhinovirus A45 3D
Species: Homo sapiens
Database: Enrichr library Virus-Host PPI P-HIPSTer 2020
Set type: human proteins that interact, or are predicted to interact, with a virus or viral protein
Resource: http://phipster.org/

Genes (15):
APP CDK2 CUL1 CUL3 CYC1 FN1 GRB2 ING2 SESN1 SNX6 STAT3 SUMO2 TP53 UBC YWHAZ
